# negative regulation of ferrichrome biosynthetic process

Organism: Schizosaccharomyces pombe
Source: Gene Ontology annotations
Aspect: biological process
Evidence codes: IMP mutant phenotype

Any process that stops, prevents or reduces the frequency, rate or extent of ferrichrome biosynthetic process.

Genes annotated directly (1):
- fep1 (Fe-sensing transcription factor Fep1): involved in, IMP PMID:20435771

Identifier: GO:1905569
Synonyms: down regulation of ferrichrome anabolism; down regulation of ferrichrome biosynthesis; down regulation of ferrichrome biosynthetic process; down regulation of ferrichrome formation; down regulation of ferrichrome synthesis; down-regulation of ferrichrome anabolism
Parent terms: is a negative regulation of siderophore biosynthetic process; is a regulation of ferrichrome biosynthetic process
Regulates: negatively regulates ferrichrome biosynthetic process
